Organism: Homo sapiens
Source: Probes & Drugs

Targets (6):
- AMPC: biochemical pActivity 6.2
- GLA (galactosidase alpha): biochemical pActivity 4.95
- MAPK1 (mitogen-activated protein kinase 1): biochemical pActivity 4.45
- MAPT (microtubule associated protein tau): biochemical pActivity 5.6
- POLB (DNA polymerase beta): biochemical pActivity 4.55
- SMN1 (survival of motor neuron 1, telomeric): biochemical pActivity 4.85

Compound: WAY-325090
